Gene set: Cancer Stem Cell Undefined Human
Species: Homo sapiens
Database: Enrichr library CellMarker 2024
Set type: marker genes of a cell type
Resource: http://bio-bigdata.hrbmu.edu.cn/CellMarker/

Genes (110):
- ABCB1 (ATP binding cassette subfamily B member 1)
- ABCB5 (ATP binding cassette subfamily B member 5)
- ABCG2 (ATP binding cassette subfamily G member 2 (JR blood group))
- AFP (alpha fetoprotein)
- ALCAM (activated leukocyte cell adhesion molecule)
- ALDH1A1 (aldehyde dehydrogenase 1 family member A1)
- ALDH1B1 (aldehyde dehydrogenase 1 family member B1)
- AMACR (alpha-methylacyl-CoA racemase)
- ANPEP (alanyl aminopeptidase, membrane)
- ASCL1 (achaete-scute family bHLH transcription factor 1)
- BANF1 (barrier to autointegration nuclear assembly factor 1)
- BCL2 (BCL2 apoptosis regulator)
- BMI1 (BMI1 proto-oncogene, polycomb ring finger)
- CASP3 (caspase 3)
- CBX3 (chromobox 3)
- CCL1 (C-C motif chemokine ligand 1)
- CD14 (CD14 molecule)
- CD151 (CD151 molecule (Raph blood group))
- CD19 (CD19 molecule)
- CD2 (CD2 molecule)
- CD200 (CD200 molecule)
- CD24 (CD24 molecule)
- CD27 (CD27 molecule)
- CD34 (CD34 molecule)
- CD38 (CD38 molecule)
- CD44 (CD44 molecule (IN blood group))
- CD47 (CD47 molecule)
- CD55 (CD55 molecule (Cromer blood group))
- CD7 (CD7 molecule)
- CD9 (CD9 molecule)
- CD96 (CD96 molecule)
- CDX2 (caudal type homeobox 2)
- CEACAM6 (CEA cell adhesion molecule 6)
- CLEC12A (C-type lectin domain family 12 member A)
- CX3CL1 (C-X3-C motif chemokine ligand 1)
- CX3CR1 (C-X3-C motif chemokine receptor 1)
- CXCR1 (C-X-C motif chemokine receptor 1)
- CXCR4 (C-X-C motif chemokine receptor 4)
- DCLK1 (doublecortin like kinase 1)
- DLL4 (delta like canonical Notch ligand 4)
- DPP4 (dipeptidyl peptidase 4)
- EPAS1 (endothelial PAS domain protein 1)
- ERBB2 (erb-b2 receptor tyrosine kinase 2)
- EZH2 (enhancer of zeste 2 polycomb repressive complex 2 subunit)
- FCGR2A (Fc gamma receptor IIa)
- FLOT2 (flotillin 2)
- FLT1 (fms related receptor tyrosine kinase 1)
- FOXM1 (forkhead box M1)
- FUT4 (fucosyltransferase 4)
- FZD4 (frizzled class receptor 4)
- GFAP (glial fibrillary acidic protein)
- GJA1 (gap junction protein alpha 1)
- GLI1 (GLI family zinc finger 1)
- GLI2 (GLI family zinc finger 2)
- HAVCR2 (hepatitis A virus cellular receptor 2)
- HES1 (hes family bHLH transcription factor 1)
- HSPA5 (heat shock protein family A (Hsp70) member 5)
- ICAM1 (intercellular adhesion molecule 1)
- IFI27 (interferon alpha inducible protein 27)
- IL1A (interleukin 1 alpha)
- IL1RAP (interleukin 1 receptor accessory protein)
- IL2RA (interleukin 2 receptor subunit alpha)
- IL3RA (interleukin 3 receptor subunit alpha)
- ITGA6 (integrin subunit alpha 6)
- ITGB1 (integrin subunit beta 1)
- ITGB3 (integrin subunit beta 3)
- KDM5B (lysine demethylase 5B)
- KIT (KIT proto-oncogene, receptor tyrosine kinase)
- KLF4 (KLF transcription factor 4)
- KRT14 (keratin 14)
- KRT5 (keratin 5)
- KRT8 (keratin 8)
- L1CAM (L1 cell adhesion molecule)
- LGR5 (leucine rich repeat containing G protein-coupled receptor 5)
- LIN28A (lin-28 RNA binding posttranscriptional regulator A)
- LIN28B (lin-28 RNA binding posttranscriptional regulator B)
- MPL (MPL proto-oncogene, thrombopoietin receptor)
- MS4A1 (membrane spanning 4-domains A1)
- MSI1 (musashi RNA binding protein 1)
- MYC (MYC proto-oncogene, bHLH transcription factor)
- MYD88 (MYD88 innate immune signal transduction adaptor)
- NANOG (Nanog homeobox)
- NF2 (NF2, moesin-ezrin-radixin like (MERLIN) tumor suppressor)
- NGFR (nerve growth factor receptor)
- NT5E (5'-nucleotidase ecto)
- PECAM1 (platelet and endothelial cell adhesion molecule 1)
- PIWIL1 (piwi like RNA-mediated gene silencing 1)
- PLAUR (plasminogen activator, urokinase receptor)
- PON1 (paraoxonase 1)
- POU5F1 (POU class 5 homeobox 1)
- PROCR (protein C receptor)
- PROM1 (prominin 1)
- PTCH1 (patched 1)
- PTEN (phosphatase and tensin homolog)
- PTPRC (protein tyrosine phosphatase receptor type C)
- RNMT (RNA guanine-7 methyltransferase)
- SALL4 (spalt like transcription factor 4)
- SDC1 (syndecan 1)
- SLC22A3 (solute carrier family 22 member 3)
- SMO (smoothened, frizzled class receptor)
- SOX12 (SRY-box transcription factor 12)
- SOX2 (SRY-box transcription factor 2)
- SOX9 (SRY-box transcription factor 9)
- STAT3 (signal transducer and activator of transcription 3)
- TFF2 (trefoil factor 2)
- TFRC (transferrin receptor)
- THY1 (Thy-1 cell surface antigen)
- TLR4 (toll like receptor 4)
- TNFAIP3 (TNF alpha induced protein 3)
- USP22 (ubiquitin specific peptidase 22)
